corneal dystrophy, Meesmann, 2
Homo sapiens, GenCC gene-disease validity submissions

Identifier: MONDO:0032904

Genes (1):
- KRT3 (keratin 3): strong (autosomal dominant, G2P) PMID:9171831 PMID:16227835; strong (autosomal dominant, PanelApp Australia) PMID:9171831 PMID:16227835
